microRNA set: transcription factor TFIIIC complex (GO:0000127)
Species: Homo sapiens
Database: miEAA, GO Annotations indirect mature

microRNAs (200):
hsa-let-7a-5p, hsa-let-7b-5p, hsa-let-7c-5p, hsa-let-7d-3p, hsa-let-7e-3p, hsa-let-7e-5p, hsa-miR-1-3p, hsa-miR-10a-5p, hsa-miR-1182, hsa-miR-1199-5p, hsa-miR-1200, hsa-miR-1207-3p, hsa-miR-1207-5p, hsa-miR-122-5p, hsa-miR-124-3p, hsa-miR-1247-3p, hsa-miR-1249-5p, hsa-miR-1251-5p, hsa-miR-1260b, hsa-miR-1273h-5p, hsa-miR-1295b-5p, hsa-miR-1296-5p, hsa-miR-1299, hsa-miR-1304-3p, hsa-miR-130a-5p,
hsa-miR-1321, hsa-miR-1324, hsa-miR-149-3p, hsa-miR-16-5p, hsa-miR-1827, hsa-miR-186-3p, hsa-miR-188-5p, hsa-miR-1910-3p, hsa-miR-1911-3p, hsa-miR-1912-3p, hsa-miR-1976, hsa-miR-204-5p, hsa-miR-211-5p, hsa-miR-216a-5p, hsa-miR-221-5p, hsa-miR-222-3p, hsa-miR-2276-5p, hsa-miR-23a-3p, hsa-miR-23b-3p, hsa-miR-23c, hsa-miR-24-3p, hsa-miR-28-5p, hsa-miR-29b-1-5p, hsa-miR-30a-5p, hsa-miR-30b-3p,
hsa-miR-30c-5p, hsa-miR-3130-5p, hsa-miR-3139, hsa-miR-3160-3p, hsa-miR-3162-5p, hsa-miR-3173-3p, hsa-miR-3183, hsa-miR-3184-3p, hsa-miR-3192-5p, hsa-miR-320a-3p, hsa-miR-324-5p, hsa-miR-331-3p, hsa-miR-34a-5p, hsa-miR-3606-3p, hsa-miR-3612, hsa-miR-3646, hsa-miR-3650, hsa-miR-3652, hsa-miR-3688-5p, hsa-miR-3689a-3p, hsa-miR-3689b-3p, hsa-miR-3689c, hsa-miR-383-3p, hsa-miR-3913-3p, hsa-miR-3925-3p,
hsa-miR-3929, hsa-miR-3937, hsa-miR-4259, hsa-miR-4279, hsa-miR-4282, hsa-miR-4284, hsa-miR-4308, hsa-miR-4324, hsa-miR-4327, hsa-miR-4428, hsa-miR-4430, hsa-miR-4433a-3p, hsa-miR-4433b-3p, hsa-miR-4446-5p, hsa-miR-4477b, hsa-miR-4478, hsa-miR-4482-5p, hsa-miR-4487, hsa-miR-4505, hsa-miR-4510, hsa-miR-4514, hsa-miR-455-3p, hsa-miR-4633-3p, hsa-miR-4645-5p, hsa-miR-4649-3p,
hsa-miR-4673, hsa-miR-4680-5p, hsa-miR-4692, hsa-miR-4695-5p, hsa-miR-4722-3p, hsa-miR-4722-5p, hsa-miR-4723-3p, hsa-miR-4726-3p, hsa-miR-4728-5p, hsa-miR-4736, hsa-miR-4739, hsa-miR-4755-5p, hsa-miR-4756-5p, hsa-miR-4763-3p, hsa-miR-4768-3p, hsa-miR-4772-3p, hsa-miR-4786-5p, hsa-miR-4793-5p, hsa-miR-4794, hsa-miR-484, hsa-miR-485-5p, hsa-miR-489-3p, hsa-miR-494-3p, hsa-miR-498-5p, hsa-miR-5006-3p,
hsa-miR-513a-3p, hsa-miR-513c-3p, hsa-miR-544b, hsa-miR-5571-5p, hsa-miR-558, hsa-miR-571, hsa-miR-5787, hsa-miR-598-3p, hsa-miR-610, hsa-miR-6127, hsa-miR-6128, hsa-miR-6129, hsa-miR-6130, hsa-miR-6133, hsa-miR-615-3p, hsa-miR-623, hsa-miR-642a-5p, hsa-miR-644a, hsa-miR-6499-3p, hsa-miR-650, hsa-miR-6500-5p, hsa-miR-6502-3p, hsa-miR-6511a-5p, hsa-miR-6516-5p, hsa-miR-652-3p,
hsa-miR-660-3p, hsa-miR-664a-5p, hsa-miR-665, hsa-miR-6715a-3p, hsa-miR-6715b-3p, hsa-miR-6727-3p, hsa-miR-6736-3p, hsa-miR-6746-5p, hsa-miR-6747-3p, hsa-miR-6751-3p, hsa-miR-6760-5p, hsa-miR-6769b-3p, hsa-miR-6771-5p, hsa-miR-6779-5p, hsa-miR-6780a-5p, hsa-miR-6785-5p, hsa-miR-6787-3p, hsa-miR-6791-3p, hsa-miR-6797-5p, hsa-miR-6799-5p, hsa-miR-6807-5p, hsa-miR-6808-5p, hsa-miR-6829-3p, hsa-miR-6842-3p, hsa-miR-6846-3p,
hsa-miR-6866-3p, hsa-miR-6869-5p, hsa-miR-6883-5p, hsa-miR-6884-5p, hsa-miR-6890-3p, hsa-miR-6891-5p, hsa-miR-6892-3p, hsa-miR-6893-5p, hsa-miR-7-5p, hsa-miR-708-5p, hsa-miR-7106-5p, hsa-miR-7150, hsa-miR-7160-5p, hsa-miR-760, hsa-miR-766-3p, hsa-miR-7977, hsa-miR-8073, hsa-miR-873-5p, hsa-miR-875-3p, hsa-miR-877-3p, hsa-miR-891a-3p, hsa-miR-92a-3p, hsa-miR-935, hsa-miR-940, hsa-miR-941
